Disease: Neurodevelopmental Disorder with Seizures, Microcephaly, and Brain Abnormalities
Species: Rattus norvegicus
Database: Rat Genome Database disease ontology annotations
Description: An autosomal recessive disorder characterized by a core phenotype of moderate to profound developmental delay, progressive microcephaly, epilepsy, and periventricular calcifications. Caused by homozygous or compound heterozygous mutation in the PPFIBP1 gene on chromosome 12p11.
Identifier: DOID:9006383
Synonyms: NEDSMBA
Parent terms: is a microcephaly; is a calcinosis; is a epilepsy; is a Neurodevelopmental Disorders
Evidence codes: ISO sequence orthology

Genes annotated directly (1):
- Ppfibp1 (PPFIB scaffold protein 1): ISO from OMIM; ISO from ClinVar PMID:25741868
